Organism: Homo sapiens
Source: RegNetwork

Targets (4):
- CCND1 (cyclin D1)
- MPP3 (MAGUK p55 scaffold protein 3)
- SORBS1 (sorbin and SH3 domain containing 1)
- TUBB3 (tubulin beta 3 class III)

Regulator: INSM1 (INSM transcriptional repressor 1)
